Organism: Homo sapiens
Source: ChEA3 tissue library, lung
Content: genes co-expressed with the factor in samples of this tissue

Co-expressed genes (300):
CA4, RASIP1, CLEC14A, CD55, NRN1, RAMP2, GPIHBP1, CDH5, EDNRB, CLEC1A, SCARF1, PODXL, TMEM100, IL33, SOX17, AOC3, PCDH12, CLDN5, BCL6B, CLEC3B, RNF144B, EFCC1, ROBO4, LMO2, GIMAP8,
TSPAN12, PRX, HSPA12B, PTPRB, ACE, GJA4, ERG, CYYR1, RXFP1, ARHGEF15, CALCRL, HYAL2, ACVRL1, ECEL1, MMRN2, DLL4, NOTCH4, GJA5, ETV1, EXOC3L1, ADGRL4, SELE, VIPR1, TEK, CLIC2,
SLCO2A1, LCN1, SOX18, ADCY4, VEGFD, SLC39A8, RASSF8, CTSO, PCDHB4, EPAS1, F8, SEPTIN10, LYVE1, SEMA3G, PALD1, C1QTNF5, DISP1, FGD5, AQP1, FZD4, ITM2B, TIMP3, CREG1, SPARCL1, ARAP3,
THBD, PDK4, CCL14, AFAP1L1, GALNT18, C1orf115, NPNT, ADPRH, KCNK3, DEPP1, FAM107A, ESM1, TSPAN7, OR2S1P, TNFSF10, LIMS2, STX12, ARRDC2, TBXT, PECAM1, ACKR1, JAM2, LCN1P1, LDB2, CCDC85A,
GPC3, CCL21, KLF11, CD93, PRSS56, TAFA5, ADGRL2, SEMA6A, ANOS1, HYAL1, SELENOP, BTNL9, APLP2, IL3RA, PLA1A, EMP2, SERPING1, LPL, ARRB1, NEBL, FAM162B, KANK3, CPNE2, LTBP4, SNX1,
HNMT, ADARB1, AC012512.1, C3orf49, GPX3, RGCC, CD36, RAPGEF3, DOCK6, FMO2, CLIC5, SERPINB6, NPR1, ADH1B, MGAT3, MTARC2, TMEM74B, CCM2L, C2CD4B, EGFL7, ARHGAP31, S1PR1, FHL5, TBC1D9, STC1,
RNF146, ALDH2, QKI, TRIB2, MAMDC2, SH3D19, DOC2B, CX3CL1, SEMA3D, FLT1, SOX7, CASP12, ARRDC4, RTKN2, HSF4, CAMKK2, DKK2, TSPAN13, B3GALNT1, ENPP4, MYRIP, EMCN, RP11-599B13.9, KL, CD34,
PJA2, KDR, ENTREP1, HIGD1B, DOCK4, ABI3BP, ARHGEF37, OLFML2A, MAP3K6, MAGEB2, TEF, ENPP2, TMT1A, SCN4B, SH3BP5, FIBIN, FHL1, LMCD1, AGER, SCNN1B, CSF3, STXBP6, GRIA1, VEGFA, NHERF2,
TNS1, ACKR3, GPD1L, LCN6, IFNGR2, SFTPC, HK2, APOL3, SYPL1, MAGEA1, TIE1, ITLN2, MEF2A, N4BP1, GLUL, CLDN18, PHF10, DHX58, FCGRT, AQP4, RAB20, KHNYN, ARGLU1, FLT4, TMEM204,
LIFR, CGNL1, ITPRIP, CTDSP1, GNA14, RAB11FIP1, SLC6A4, RAB14, FRY, LTA4H, TGFBR2, MPZ, HLX, CMKLR1, PPT1, UBL3, ADGRD1, MS4A7, P2RY14, SFTPA1, WWTR1, SLC1A1, NMNAT1P3, CD40, CTDSP2,
SASH1, RGL1, CASP7, ENG, ETS2, RNF19B, RXRA, C1QA, PLEKHF2, SFTPA2, USP12, ST6GALNAC2, LEPR, VASH1, KLF7, LHFPL6, HPCAL1, PMP22, AVPR2, C1QTNF7, PAPSS2, EFNB1, ECSCR, KCNS3, CYBRD1,
SCCPDH, RAI2, DOCK9, NDRG4, TNS2, SLC49A3, IL33R, MARCO, GPD1, CD302, CAT, MAOA, FAM156A, SLC25A28, ADGRF5, HLA-DRA, PTPRM, SCARB2, CBX7, PUM2, OLFM1, RPS6KA2, VAMP3, FBXL3, LAPTM4A

Transcription factor: HEY1 (hes related family bHLH transcription factor with YRPW motif 1)
